# ubiquitin-protein transferase activator activity

Organism: Nakaseomyces glabratus CBS 138
Source: Gene Ontology annotations
Aspect: molecular function
Evidence codes: IEA electronic annotation

Binds to and increases the activity of a ubiquitin-protein transferase.

Genes annotated directly (3):
- CAGL0F07337g: enables, IEA
- CAGL0A00605g: enables, IEA
- CAGL0L06578g: enables, IEA

Identifier: GO:0097027
Parent terms: is a enzyme activator activity; is a ubiquitin-protein transferase regulator activity
